Organism: Danio rerio
Source: FishEnrichr library Phenotype GeneRIF Predicted zscore
Set type: genes predicted for the term from their co-expression with genes already linked to it

Genes (98):
ahctf1, ajuba, akap12b, arf1, aspm, aurka, bmb, bmp15, buc, ca15b, caprin2, cdc25b, cdc6, cdh1, cdk2, cdt1, cert1a, chd7, cnot8, cnp, csad, ctcf, ctnna1, cyp11a1.1, ddx39ab,
dnmt1, dock1, dtl, dvl2, elavl1a, epcam, esco2, ezh2, fbl, fgfr1a, flii, foxa3, fzd7b, gdf3, gspt1l, hcfc1a, hells, hmmr, irag2, jmjd6, kif11, lft1, llgl2, lnx2b, metap2b,
mid1ip1l, mtrex, myh9a, mylipa, nanog, ncapd2, ncaph, ninl, nucleolin, nus1, pak4, pard6gb, plk1, plxnb2a.1, pou5f3, prmt6, pwp2h, rab8a, rac1a, racgap1, rarab, ror2, rrm2, ruvbl2, ryk,
sall4, sass6, slc25a25a, smad5, smarca4a, snai1a, snu13b, sox11b, sox19b, ssrp1a, st14a, tdgf1, tjp3, tmprss4a, tnpo2a, top2a, tpcn2, ttk, uhrf1, urb2, vangl2, wdr43, wnt8a

Gene set: glomerular visceral epithelial cell differentiation
